# mitochondrial membrane organization

Organism: Drosophila melanogaster
Source: Gene Ontology annotations
Aspect: biological process
Evidence codes: IDA direct assay; IEA electronic annotation; IMP mutant phenotype; ISS sequence or structural similarity

A process that is carried out at the cellular level which results in the assembly, arrangement of constituent parts, or disassembly of a mitochondrial membrane, either of the lipid bilayer surrounding a mitochondrion.

Genes annotated directly (6):
- CLS (Cardiolipin synthase): acts upstream of, IDA PMID:21539786 | involved in, IEA
- ttm50 (tiny tim 50): involved in, ISS
- ttm3 (tiny tim 3): involved in, ISS
- Sar1 (Secretion-associated Ras-related 1): involved in, IMP PMID:37498742
- slmo (slowmo): involved in, IMP PMID:39680501
- Taz (Tafazzin): acts upstream of, IDA PMID:21539786

Further genes annotated to more specific terms (57):
Bcs1, CG10920, CG12479, CG13564, CG14270, CG14929, CG15296, CG2076, CG30412, CG3092, CG31007, CG31008, CG31229, CG32267, CG34132, CG34200, CG3776, CG41128, CG42302, CG43327, CG43328, CG4942, CG5662, CG6565, CG6878,
CG7382, CG7639, CG8004, CG8531, CG9393, CG9863, Chchd3, mge, Mic26-27, Mics1, Mitofilin, Mtch, Mulk, Opa1, OXA1L, Pmi, QIL1, Tim10, Tim13, Tim17b, Tim17b1, Tim17b2, Tim23, Tim8, Tim9a,
Tim9b, Tom20, Tom40, Tom7, Tom70, tomboy20, tomboy40

Identifier: GO:0007006
Synonyms: mitochondrial membrane organisation
Parent terms: is a mitochondrion organization; is a membrane organization
Child terms with annotated genes: inner mitochondrial membrane organization (51); outer mitochondrial membrane organization (17); protein insertion into mitochondrial membrane (24)
